THAP7 (THAP domain containing 7)
Homo sapiens, ChEA3 tissue library, muscle

Content: genes co-expressed with the factor in samples of this tissue

Co-expressed genes (300):
ZNF524, UCK1, FASTK, MAF1, MRPL38, MOB2, ZNF511, BORCS6, UBL7, UBXN1, AURKAIP1, FUZ, SPSB3, UBL4A, METTL25B, CHMP6, ZNF358, THEM6, GPATCH3, GTPBP6, ATG4D, SHARPIN, RPP25L, CUEDC2, NR1H2,
NLRX1, TAF6L, DHPS, CPTP, MAP3K10, ZNF784, MRPS24, DVL1, NUDT8, FAM50B, TMEM203, CCDC106, C16orf86, DEXI, MAP2K7, TMEM205, KEAP1, VPS4A, ARL2, PTGES2, FBXW5, PGP, ATP5F1D, HSF1, CUEDC1,
MACROD1, EEFSEC, PREB, RNF220, PWWP2B, FAM89B, TUSC2, DECR2, ASB13, RSAD1, BABAM1, SLC25A11, SH2B2, ABHD14A, NDUFS8, FRS3, USF2, EIF3G, ENDOG, SDR39U1, BCL7B, ARAF, PAM16, PRICKLE3, MESP1,
MAP2K2, FXYD1, IFRD2, STK11, ZNF579, SIRT3, HIRIP3, TSSC4, TMEM11, ACADS, TESK1, SNRNP25, LSM10, SLC2A4RG, ALKBH7, MCAT, TAFAZZIN, THAP11, RITA1, PMVK, RILP, DUS1L, SURF1, COX6A2, GAMT,
PMF1, SCN1B, CCDC22, POLR2J, ZNF865, GPKOW, UBALD2, MECR, PEX5, CTDNEP1, TMUB1, ST3GAL3, TSR3, NDUFB7, TACO1, TMEM143, CYC1, ECSIT, HDAC11, ECI1, D2HGDH, C6orf136, MYPOP, FOXO4, HOXC9,
MRPL16, DGCR6L, LMO1, MRPL2, IRF2BP1, TBX1, AIMP2, NSUN5, HEXD, NDUFB10, KCTD2, HSD17B8, LRRC20, ORAI1, MRPL34, NT5M, TECR, MRPL12, NRL, SPATA2, TMEM201, NDUFV1, IDH3G, CLPP, PLPP7,
MDH2, ZNF768, CISD3, TBC1D17, DBNDD2, NOSIP, TIMM29, LIN7B, BTBD6, UBAC1, DCXR, ESRRA, NPEPL1, ISOC2, CLTB, MLST8, R3HCC1, MCRIP2, TMEM150A, SLC35A4, GRK2, KBTBD4, DGAT1, ERI3, ZNF787,
RAMP1, PSMF1, MPND, ASB10, ANKRD35, SLC37A4, CHCHD10, EXOC3, ZNF672, MIF4GD, IMPA2, C19orf47, THAP4, DMTN, TMEM52, DOHH, SSU72, PDCD2L, SIVA1, NDUFB11, NDUFS3, CRAT, ACTR1B, NOL3, CARM1,
CCDC28B, CACNG6, DHRS4, USP21, PPM1J, LTAP1, PAQR4, REXO4, MRPL41, UCKL1, EMC9, ZC3HC1, MRM3, EMC6, MRPS18B, PRSS56, REPIN1, CHCHD4, HCFC1R1, HMBS, PANK4, POLL, NKAIN1, TIMM44, DUSP13B,
CBX7, DUSP26, FITM1, SLC25A38, STK25, TLE5, PXMP2, PEBP1, FBXW4, MIIP, SDHAF1, SHISA4, SMDT1, LBX1, EN1, STARD10, PPP1R1A, PCIF1, ASB12, SNAPIN, LYRM9, WDR62, C3orf18, COQ9, STUB1,
DNASE1L1, ZNF76, MAPK12, APEH, SPR, TXN2, MICOS13, MRPS34, DEDD, IDH3B, DDX28, LDHD, WDTC1, VPS37C, BAG1, SLC41A3, DBNDD1, LRRC14B, HOXA10, RXRA, JSRP1, ECHS1, ABCF3, POMGNT2, PLCD3,
CNKSR1, RTN2, MTLN, PRADC1, RMND5B, POLR3GL, CNPPD1, HOXC10, TOLLIP, MRPL9, PGAM2, CA4, PDK2, PITHD1, RPUSD3, CTBP1, MUL1, POP7, NEURL1, CIAO2B, UPK3A, FBXO6, TLE2, HEXIM2, SLC25A28
